GOBP_ADULT_FEEDING_BEHAVIOR
Mus musculus, MSigDB 2026.2.Mm, GO biological process

adult feeding behavior

Exact source: GO:0008343

Members (12):
- a (nonagouti)
- Agrp (agouti related neuropeptide)
- Cartpt (CART prepropeptide)
- Dmbx1 (diencephalon/mesencephalon homeobox 1)
- Fabp1 (fatty acid binding protein 1, liver)
- Ghrl (ghrelin)
- Ghsr (growth hormone secretagogue receptor)
- Gpr39 (G protein-coupled receptor 39)
- Lep (leptin)
- Npy (neuropeptide Y)
- Prlhr (prolactin releasing hormone receptor)
- Usp46 (ubiquitin specific peptidase 46)
